GO0009913 epidermal cell differentiation
Rattus norvegicus, miEAA, miRWalk GO mature

microRNAs (1):
rno-miR-146a-5p
